Organism: Mus musculus
Source: miEAA, miRTarBase mature

microRNAs (1):
- mmu-miR-7b-5p

microRNA set: Atf7ip
